Disease: 46,XY sex reversal 3
Species: Danio rerio
Database: Alliance of Genome Resources disease annotations
Description: A 46 XY sex reversal characterized by an XY karyotype, phenotypically female genitalia and failure to develop secondary sexual characteristics at puberty including menstruation that has material basis in heterozygous mutation in the NR5A1 gene on chromosome 9q33.3.
Identifier: DOID:0111772
Synonyms: 46,XY Gonadal Dysgenesis, Complete or Partial, With or Without Adrenal Failure; 46,XY Sex Reversal, Partial or Complete, NR5A1-Related; DISORDER OF SEX DEVELOPMENT, 46,XY, NR5A1-RELATED; SRXY3; XY sex reversal, with or without adrenal failure
Parent terms: is a autosomal dominant disease; is a 46,XY complete gonadal dysgenesis
Evidence codes: IEA electronic annotation

Associated genes (2):
- nr5a1a (nuclear receptor subfamily 5, group A, member 1a): implicated via orthology, IEA based on NR5A1 (Hsa)
- nr5a1b (nuclear receptor subfamily 5, group A, member 1b): implicated via orthology, IEA based on NR5A1 (Hsa)
